Organism: Homo sapiens
Source: Harmonizome dataset HMDB Metabolites of Enzymes
Set type: metabolite
Association: protein-metabolite associations by manual literature curation
Measurement: association by literature curation

Genes (34):
APOA1, APOA4, APOA5, APOB, APOC3, APOE, CD36, CEL, CES1, CETP, CPT1A, CPT1B, CPT2, DGAT1, DGAT2, LIPA, LIPC, LIPE, LIPF, LIPG, LPL, MGLL, MOGAT1, MOGAT2, MOGAT3,
MTTP, P4HB, PLB1, PNLIP, PNLIPRP1, PNLIPRP2, PNPLA3, PNPLA4, SLC27A1

Gene set: TG(20:2n6/20:3n6/18:4(6Z,9Z,12Z,15Z))
Link: http://www.hmdb.ca/metabolites/HMDB53505
